Disease: combined oxidative phosphorylation deficiency 37
Species: Rattus norvegicus
Database: Rat Genome Database disease ontology annotations
Description: A combined oxidative phosphorylation deficiency characterized by hypotonia, failure to thrive, liver disfunction, and neurodegeneration that has material basis in homozygous or compound heterozygous mutation in MICOS13 on chromosome 19p13.3.
Identifier: DOID:0111499
Synonyms: COXPD37; MICOS13-RELATED CONDITION; MITOCHONDRIAL HEPATO-ENCEPHALOPATHY
Parent terms: is a autosomal recessive disease; is a combined oxidative phosphorylation deficiency
Evidence codes: ISO sequence orthology

Genes annotated directly (1):
- Micos13 (mitochondrial contact site and cristae organizing system subunit 13): ISO from OMIM; ISO from ClinVar PMID:25741868
